Relations of Homo sapiens FGF19 in MSigDB transcription factor motif sets, through Pathway Commons

FGF19 has its expression controlled by ATP12A; HNF1A; HOXA4; LEF1; LHX3; MAX; MYC; POU2F1; SP1; VSX1.